# BCL6 (BCL6 transcription repressor)

Organism: Homo sapiens
Source: TFLink, small-scale evidence

Targets (22):
- BCL2L1 (BCL2 like 1): chromatin immunoprecipitation assay, inferred by curator [GTRD, ReMap, TRRUST]; PMID 27924024, 29087512, 29126285, 11777915
- BCL6 (BCL6 transcription repressor): chromatin immunoprecipitation assay, inferred by curator [GTRD, ReMap, TRRUST]; PMID 29087512, 29126285, 27924024, 12407182
- BMI1 (BMI1 proto-oncogene, polycomb ring finger): chromatin immunoprecipitation assay, inferred by curator [GTRD, IntAct_via_DoRothEA, ReMap]; PMID 27505670, 29126285, 27924024, 24234451
- CCND2 (cyclin D2): chromatin immunoprecipitation assay, inferred by curator [GTRD, ReMap, TRRUST]; PMID 29126285, 22723377, 15509806, 27924024, 29087512
- CD80 (CD80 molecule): chromatin immunoprecipitation assay, inferred by curator [GTRD, ReMap, TRRUST]; PMID 29087512, 29126285, 27924024, 12860928
- CDKN1A (cyclin dependent kinase inhibitor 1A): chromatin immunoprecipitation assay, inferred by curator [GTRD, ReMap, TRRUST]; PMID 29087512, 29126285, 27924024, 16142238
- CDKN1B (cyclin dependent kinase inhibitor 1B): chromatin immunoprecipitation assay, inferred by curator [GTRD, IntAct_via_DoRothEA, ReMap]; PMID 27505670, 29126285, 27924024, 24234451
- CDKN2B (cyclin dependent kinase inhibitor 2B): chromatin immunoprecipitation assay, inferred by curator [GTRD, ReMap, TRRUST]; PMID 29126285, 29087512, 22723377, 27924024
- CHEK1 (checkpoint kinase 1): chromatin immunoprecipitation assay, inferred by curator [GTRD, TRRUST]; PMID 18346918, 29087512, 27924024
- FCER2 (Fc epsilon receptor II): chromatin immunoprecipitation assay, inferred by curator [GTRD, ReMap, TRRUST]; PMID 29087512, 29126285, 27924024, 11342629
- HDAC7 (histone deacetylase 7): chromatin immunoprecipitation assay, inferred by curator [GTRD, ReMap, TRRUST]; PMID 11929873, 29087512, 29126285, 27924024
- HDAC9 (histone deacetylase 9): chromatin immunoprecipitation assay, inferred by curator [GTRD, TRRUST]; PMID 11929873, 29087512, 27924024
- IRF4 (interferon regulatory factor 4): chromatin immunoprecipitation assay, inferred by curator [GTRD, ReMap, TRRUST]; PMID 29126285, 10601358, 27924024, 17785200, 29087512
- LITAF (lipopolysaccharide induced TNF factor): chromatin immunoprecipitation assay, inferred by curator [GTRD, ReMap, TRRUST]; PMID 29126285, 29087512, 23795761, 27924024
- MYC (MYC proto-oncogene, bHLH transcription factor): chromatin immunoprecipitation assay, inferred by curator [GTRD, ReMap, TRRUST]; PMID 29087512, 21394099, 29126285, 27924024
- NFKB1 (nuclear factor kappa B subunit 1): chromatin immunoprecipitation assay, inferred by curator [GTRD, ReMap, TRRUST]; PMID 29087512, 15611242, 29126285, 27924024
- PDCD2 (programmed cell death 2): chromatin immunoprecipitation assay, inferred by curator [GTRD, ReMap, TRRUST]; PMID 29126285, 17468402, 11854457, 27924024, 20605493, 29087512
- PRDM1 (PR/SET domain 1): chromatin immunoprecipitation assay, inferred by curator [GTRD, IntAct_via_DoRothEA, ReMap, TRED]; PMID 29126285, 24234451, 27924024, 27505670, 17202159
- STAT3 (signal transducer and activator of transcription 3): chromatin immunoprecipitation assay, inferred by curator [GTRD, ReMap, TRRUST]; PMID 29126285, 23716595, 17951530, 20228272, 27924024, 29087512
- SUMO1 (small ubiquitin like modifier 1): chromatin immunoprecipitation assay, inferred by curator [GTRD, ReMap, TRRUST]; PMID 29126285, 29087512, 22723377, 27924024
- TP53 (tumor protein p53): chromatin immunoprecipitation assay, inferred by curator [FANTOM4_via_DoRothEA, GTRD, ReMap]; PMID 27924024, 29126285, 15577913, 20211142
- XBP1 (X-box binding protein 1): chromatin immunoprecipitation assay, inferred by curator [GTRD, ReMap, TRRUST]; PMID 29087512, 24821775, 29126285, 27924024
